# chalcone biosynthetic process

Organism: Arabidopsis thaliana
Source: Gene Ontology annotations
Aspect: biological process
Evidence codes: IMP mutant phenotype

The chemical reactions and pathways resulting in the formation of chalcone, phenyl steryl ketone or its hydroxylated derivatives.

Genes annotated directly (1):
- TT4 (Chalcone and stilbene synthase family protein): acts upstream of or within, IMP PMID:8528278

Identifier: GO:0009715
Synonyms: chalcone anabolism; chalcone biosynthesis; chalcone formation; chalcone synthesis
Parent terms: is a phenylpropanoid biosynthetic process; is a ketone biosynthetic process; is a olefinic compound biosynthetic process
